# protein localization to M-band (GO:0036309)

Organism: Homo sapiens
Source: miEAA, GO Annotations indirect mature

microRNAs (5):
hsa-miR-155-5p, hsa-miR-122-5p, hsa-miR-877-3p, hsa-miR-335-5p, hsa-miR-647
